cellular response to interleukin-6
Homo sapiens, Gene Ontology annotations

Any process that results in a change in state or activity of a cell (in terms of movement, secretion, enzyme production, gene expression, etc.) as a result of an interleukin-6 stimulus.

Identifier: GO:0071354
Synonyms: cellular response to IL-6
Parent terms: is a response to interleukin-6; is a cellular response to cytokine stimulus
Child terms with annotated genes: interleukin-6-mediated signaling pathway (15)
Aspect: biological process
Evidence codes: IBA biological aspect of ancestor; IDA direct assay; IEA electronic annotation; IEP expression pattern; IMP mutant phenotype; ISS sequence or structural similarity

Genes annotated directly (13):
- CRIPTO (cripto, EGF-CFC family member): involved in, IDA PMID:17720976
- FCAR (Fc alpha receptor): involved in, IDA PMID:25339672
- MIR125B1 (microRNA 125b-1): involved in, IMP (occurs in astrocyte) PMID:20347935
- MIR149 (microRNA 149): involved in, IDA PMID:29029439
- NFKB1 (nuclear factor kappa B subunit 1): involved in, IMP (occurs in aortic smooth muscle cell) PMID:22357537
- PHB1 (prohibitin 1): involved in, IDA PMID:17324931
- PID1 (phosphotyrosine interaction domain containing 1): involved in, ISS; IEA
- PTGIS (prostaglandin I2 synthase): involved in, IEP PMID:8185632
- PTPRT (protein tyrosine phosphatase receptor type T): involved in, IDA PMID:17360477
- RELA (RELA proto-oncogene, NF-kB subunit): involved in, IMP (occurs in aortic smooth muscle cell) PMID:22357537
- SBNO2 (strawberry notch homolog 2): involved in, IDA PMID:25903009; IBA; IEA
- SELPLG (selectin P ligand): acts upstream of or within, IDA PMID:9486531
- ST3GAL6 (ST3 beta-galactoside alpha-2,3-sialyltransferase 6): involved in, IEP PMID:17944600

Genes annotated directly: involved in, IEA (5):
- ACTG2 (actin gamma 2, smooth muscle)
- CAMP (cathelicidin antimicrobial peptide)
- CFL1 (cofilin 1)
- FGF23 (fibroblast growth factor 23)
- LCN2 (lipocalin 2)

Further genes annotated to more specific terms (15):
- CEBPA (CCAAT enhancer binding protein alpha)
- CTR9 (CTR9 component of Paf1/RNA polymerase II complex)
- FER (FER tyrosine kinase)
- IL6 (interleukin 6)
- IL6R (interleukin 6 receptor)
- IL6ST (interleukin 6 cytokine family signal transducer)
- JAK1 (Janus kinase 1)
- JAK2 (Janus kinase 2)
- SMAD4 (SMAD family member 4)
- SOCS3 (suppressor of cytokine signaling 3)
- SPI1 (Spi-1 proto-oncogene)
- SRC (SRC proto-oncogene, non-receptor tyrosine kinase)
- ST18 (ST18 C2H2C-type zinc finger transcription factor)
- STAT3 (signal transducer and activator of transcription 3)
- YAP1 (Yes1 associated transcriptional regulator)
